Organism: Caenorhabditis elegans
Source: WormEnrichr library Phenotypes WormBase 2018
Set type: genes associated with a phenotype

Genes (9):
- B0336.7 (THAP-type domain-containing protein)
- bec-1 (Beclin homolog)
- daf-16 (Forkhead box protein O)
- lgg-1 (Protein lgg-1)
- lgg-3 (Ubiquitin-like protein atg-12)
- mboa-7 (Membrane-bound acylglycerophosphatidylinositol O-acyltransferase mboa-7)
- rgs-5 (RGS domain-containing protein;Regulator of G-protein signaling rgs-5)
- skn-1 (BZIP domain-containing protein;Protein skinhead-1)
- unc-51 (Serine/threonine-protein kinase unc-51)

Set: autophagy reduced WBPhenotype:0002283
